retinoid metabolic process
Sus scrofa, Gene Ontology annotations

The chemical reactions and pathways involving retinoids, any member of a class of isoprenoids that contain or are derived from four prenyl groups linked head-to-tail. Retinoids include retinol and retinal and structurally similar natural derivatives or synthetic compounds, but need not have vitamin A activity.

Identifier: GO:0001523
Synonyms: retinoid metabolism
Parent terms: is a diterpenoid metabolic process
Child terms with annotated genes: vitamin A metabolic process (2); retinol metabolic process (37); retinoic acid metabolic process (13); retinal metabolic process (9)
Aspect: biological process
Evidence codes: IBA biological aspect of ancestor; IDA direct assay; IEA electronic annotation; ISS sequence or structural similarity

Genes annotated directly (4):
- DHRS3 (dehydrogenase/reductase 3): involved in, IBA
- DHRS4 (dehydrogenase/reductase 4): involved in, IDA PMID:12604222
- RDH5 (retinol dehydrogenase 5): involved in, IBA; IEA
- AKR1B1 (aldo-keto reductase family 1 member B): involved in, IEA; ISS

Genes annotated directly: involved in, IEA (14):
ADH4, BCO1, CLPS, DGAT1, LOC100512795, LRAT, PNLIP, RARRES2, RBP4, RDH11, RETSAT, RGR, RPE65, TTR

Further genes annotated to more specific terms (37):
A0A287APX3, A0A287B476, A0A287BB58, ABCA4, ADH1C, ALDH1A1, ALDH1A2, ALDH1A3, ALDH8A1, AWAT2, BCO2, CYP1A2, CYP1B1, CYP26A1, CYP26B1, CYP26C1, CYP2D6, CYP2W1, DGAT2, DHRS7, DHRS9, HSD17B6, LIPE, LOC100512656, LOC100626199,
LOC110259135, PLB1, PNPLA2, PNPLA4, RBP1, RDH10, RDH12, RDH13, RDH14, RDH16, RDH8, SDR9C7
